Organism: Rattus norvegicus
Source: Alliance of Genome Resources disease annotations
Evidence codes: IEA electronic annotation

Associated genes (1):
- Il2ra (interleukin 2 receptor subunit alpha): implicated via orthology, IEA based on IL2RA (Hsa)

Disease: type 1 diabetes mellitus 10
A type 1 diabetes mellitus that has material basis in mutation of the IL2RA gene on chromosome 10p15.1.
Identifier: DOID:0110749
Synonyms: IDDM10; insulin-dependent diabetes mellitus 10; T1D10
Parent terms: is a type 1 diabetes mellitus
